microRNA set: NONMMUG005412
Species: Mus musculus
Database: miEAA, NPInter mature

microRNAs (5):
- mmu-miR-186-5p
- mmu-miR-490-3p
- mmu-miR-6369
- mmu-miR-6410
- mmu-miR-6413
